Transcription factor: ZSCAN23 (zinc finger and SCAN domain containing 23)
Species: Homo sapiens
Database: ChEA3 tissue library, skin
Content: genes co-expressed with the factor in samples of this tissue

Co-expressed genes (300):
ANKRD33, RP11-431K24.2, CYP2A13, KRTAP15-1, ETF1P3, IL6STP1, PXT1, H2BP1, RP11-700P18.1, EIF4A2P4, VDAC1P11, NEURL2, AC007041.2, MYO1H, AURKAP1, WASHC2FP, MYL12BP1, RTL1, RBKS, H2AC15, RP11-570P14.1, FOXD2, CBX8, BNIP3P1, C19orf73,
SCAND3, ZBTB45P1, AC069368.3, RP11-717K11.2, NDUFA5P6, ZNF887P, RP11-136C24.3, SPIN2A, RP11-63K6.1, CTD-2550O8.5, CCNI2, DAW1, ZNF619P1, RPL24P4, PDIA3P1, GRIA4, DNAJB5P1, CHD5, ATP8B5P, OPRK1, ZIC1, C19orf48P, SIAE, SEPTIN7P1, ACYP2,
NDUFS7, ZNF214, ADAMTS18, RP11-628J14.1, ZNF324B, RABGGTB, IFT57, UBTFL11, LYPD4, C1QTNF4, HSP90AA2P, ZNF688, RP11-358L22.2, YBEY, SHF, H4C5, ZSCAN4, RPL7P9, FAM81A, AC254788.1, C9orf43, SNHG33, AC008686.1, CELF4, FAM209A,
PMS2P7, ZGPAT, CDC5L, HTR1D, ZNF784, CELF5, ZNF702P, RHD, NACAD, GPR35, DBP, NIFKP4, ZNF792, ZNF414, AC091493.1, AC004386.4, PCDHGB6, CNKSR2, AC006994.1, UST, CAMK2B, SUGP1, RP11-61N20.3, LMO3, FOXB1,
RP11-451G4.2, BLTP3A, GBP1P1, RNF215, ABTB1, POLHP1, TIGD2, SKIC3, RP11-589M4.4, RP11-2I17.1, FAM110D, SERAC1, SNTG2, H4C16, SLC25A51P3, ERVFRD-1, USF1, MARVELD2, CTD-2320J21.1, PSTPIP1, TBR1, SLC25A48, DUX4L27, SMG8, SYNGAP1,
PAPPA2, PRR3, ALKBH6, TDRD9, CD3G, MMACHC, HES7, ASZ1, ZNF66, RP11-864I4.1, FAM50B, CDC42SE1, AC002429.5, CTD-3092A11.1, KBTBD11, TNFSF13B, HEPACAM, MIR9-1HG, GCM1, LIPC, CDKL1, MYH15, RP11-311P8.2, ALG14, ZNF285,
RIPPLY3, ATP8A2, ACTRT3, MASTL, C9orf78, SYCP3, KIAA1755, SUZ12P1, CEP57L1, CCNDBP1, RBMX, CTD-2062F14.2, MMP25, RAPSN, SLITRK1, AC083939.1, PRB1, RHOXF2B, MTHFD2P1, IPO11, MS4A2, CTC-575C13.3, PPIL6, PCSK4, RP11-429G17.2,
RP11-1118M6.2, RP4-562D20.2, CTC-281M20.3, RP11-586K12.7, LRRC37A, RP11-820K3.2, RP11-856M7.7, USP9YP23, RP11-475F14.1, RP6-14C6.3, RP11-148O7.2, AC005176.1, RP11-100N3.2, CTD-3093M3.1, RP11-5C23.4, EMX2, ELOCP35, RP11-453N3.7, MTCO1P35, TRAPPC2P8, RP11-32D4.1, AC010518.2, TSPY24P, IGHVIII-25-1, TRAPPC2P10,
AC097463.2, GU182343.7, RP11-147B8.2, RP11-656A10.1, RP11-390C19.1, RP11-726G23.8, PNPLA4P1, ELOCP10, ELOCP34, RP4-655C5.7, IGHVII-53-1, UBDP1, GU182338.2, IGHVIII-67-3, LL22NC03-102D1.16, AP000244.11, RP11-578F21.13, IGHVII-67-1, RP11-413N13.1, IGHD3OR15-3A, IGHD3OR15-3B, RP11-468N14.8, AC005042.1, AC006499.9, AC008622.1,
AC009121.1, AC011380.1, AC012363.1, AC016734.1, AC018902.1, AC022210.1, AC026449.1, AC055866.1, AC063956.1, AC063956.2, AC069499.1, AC073130.2, AC104581.1, AC105009.1, AL138751.1, AL158839.1, AL162426.1, AL356135.1, AP001888.1, CH17-184J24.2, CH17-184J24.3, CH17-184J24.4, CH17-220P3.1, CH17-220P3.2, CH17-220P3.3,
CR759815.1, CR847794.1, CT476828.15, CT476828.7, CT476828.8, GU182339.6, GU182343.5, GU182351.11, GU182354.3, GU182354.5, GU182358.3, IGHD1-1, IGHD1-14, IGHD1-20, IGHD1-26, IGHD1-7, IGHD1OR15-1A, IGHD1OR15-1B, IGHD2-21, IGHD4-11, IGHD4-17, IGHD4-23, IGHD4-4, IGHD4OR15-4A, IGHD4OR15-4B,
IGHD5-12, IGHD5-18, IGHD5-24, IGHD5-5, IGHD5OR15-5A, IGHD5OR15-5B, IGHD6-13, IGHD6-19, IGHD6-25, IGHD6-6, IGHD7-27, IGHV1OR16-2, IGHVIII-22-2, REXO1L10P, RP1-66C13.2, RP11-145M9.2, RP11-147B8.3, RP11-157B13.10, RP11-23E10.5, RP11-324E6.8, RP11-32B5.4, RP11-483E23.12, RP11-536P16.11, RP6-166C19.17, RP6-166C19.18
